PMC2647628__F1
Homo sapiens, Harmonizome dataset PFOCR Pathway Figure Associations 2023

CATERPILLER (NLR) Family Members as Positive and Negative Regulators of Inflammatory Responses (Pathway Figure Optical Character Recognition, )

Study: PMC2647628
Link: https://pfocr.wikipathways.org/figures/PMC2647628__F1.html
Set type: pathway

Genes (8):
- MYD88 (MYD88 innate immune signal transduction adaptor)
- CXCR4 (C-X-C motif chemokine receptor 4)
- RELA (RELA proto-oncogene, NF-kB subunit)
- RELB (RELB proto-oncogene, NF-kB subunit)
- TOLLIP (toll interacting protein)
- CXCL13 (C-X-C motif chemokine ligand 13)
- IRAK1 (interleukin 1 receptor associated kinase 1)
- CXCL12 (C-X-C motif chemokine ligand 12)
